Vormela peregusna: curated Gene Ontology annotations
Source: UniProt-GOA
Evidence codes: ISS sequence or structural similarity

mitochondrial inner membrane (cellular component, GO:0005743)
- MT-CYB (Cytochrome b): located in, ISS
